# pterygium

Organism: Mus musculus
Source: Alliance of Genome Resources disease annotations
Evidence codes: IEA electronic annotation

A corneal disease that is characterized by a triangular tissue growth located in cornea of the eye that is the result of collagen degeneration and fibrovascular proliferation.

Associated genes (16):
- Bcl2l2 (BCL2-like 2): marker via orthology, IEA based on Bcl2l2 (Rno)
- Cat (catalase): marker via orthology, IEA based on CAT (Hsa)
- Eln (elastin): marker via orthology, IEA based on ELN (Hsa)
- Fgf2 (fibroblast growth factor 2): marker via orthology, IEA based on FGF2 (Hsa)
- Gstm1 (glutathione S-transferase, mu 1): implicated via orthology, IEA based on GSTM1 (Hsa)
- Gstm2 (glutathione S-transferase, mu 2): implicated via orthology, IEA based on GSTM1 (Hsa)
- Gstm3 (glutathione S-transferase, mu 3): implicated via orthology, IEA based on GSTM1 (Hsa)
- Gstm6 (glutathione S-transferase, mu 6): implicated via orthology, IEA based on GSTM1 (Hsa)
- Kdr (kinase insert domain protein receptor): marker via orthology, IEA based on KDR (Hsa)
- Mmp2 (matrix metallopeptidase 2): implicated via orthology, IEA based on MMP2 (Hsa)
- Mmp9 (matrix metallopeptidase 9): marker via orthology, IEA based on MMP9 (Hsa)
- Ogg1 (8-oxoguanine DNA-glycosylase 1): implicated via orthology, IEA based on OGG1 (Hsa)
- Pecam1 (platelet/endothelial cell adhesion molecule 1): marker via orthology, IEA based on PECAM1 (Hsa)
- Trp53 (transformation related protein 53): marker via orthology, IEA based on TP53 (Hsa)
- Vegfa (vascular endothelial growth factor A): marker via orthology, IEA based on VEGFA (Hsa)
- Vegfc (vascular endothelial growth factor C): marker via orthology, IEA based on VEGFC (Hsa)

Identifier: DOID:0002116
Synonyms: pterygiums; surfer's eye
Parent terms: is a corneal disease
